Organism: Homo sapiens
Source: DSigDB
Evidence: ChEMBL activity

Targets (3):
- RELA (RELA proto-oncogene, NF-kB subunit)
- NFKB1 (nuclear factor kappa B subunit 1)
- NFKB2 (nuclear factor kappa B subunit 2)

Compound: Sorbinil
